Organism: Mus musculus
Source: Gene Ontology annotations
Aspect: biological process
Evidence codes: IDA direct assay; IEA electronic annotation; ISO sequence orthology

Genes annotated directly (2):
- Aim2 (absent in melanoma 2): acts upstream of or within, ISO | involved in, IDA PMID:23567559; IDA PMID:27693356; IDA PMID:27846608; IDA PMID:29033131; 4 more
- Casp1 (caspase 1): involved in, IDA PMID:23567559; IDA PMID:27846608; IDA PMID:32350463; ISO

GO term: AIM2 inflammasome complex assembly
The aggregation, arrangement and bonding together of a set of components to form the AIM2 inflammasome complex.
Identifier: GO:0140970
Parent terms: is a protein-containing complex assembly
